# T cells, Hair

Organism: Homo sapiens
Source: singleCellBase
Tissue: Hair

Markers, PMID 31676413 (1):
CD69

Papers: Defining transcriptional signatures of Human hair follicle cell states
